Organism: Saccharomyces cerevisiae S288C
Source: Alliance of Genome Resources disease annotations
Evidence codes: IEA electronic annotation

Associated genes (3):
- EMP46 (Emp46p): implicated via orthology, IEA based on LMAN1 (Hsa)
- EMP47 (Emp47p): implicated via orthology, IEA based on LMAN1 (Hsa)
- UIP5 (Uip5p): implicated via orthology, IEA based on LMAN1 (Hsa)

Disease: factor V deficiency
A deficiency of blood coagulation factor V (known as proaccelerin or accelerator globulin or labile factor) leading to a rare hemorrhagic tendency known as Owren's disease or parahemophilia. It varies greatly in severity. Factor V deficiency is an autosomal recessive trait. (Dorland, 27th ed)
Identifier: DOID:2216
Synonyms: Factor V Deficiencies; hereditary hypoproaccelerinaemia; labile deficiency; labile factor deficiencies; Labile Factor Deficiency; LOW FACTOR V
Parent terms: is a autosomal recessive disease; is a hemorrhagic disease; is a Inherited Blood Coagulation Disease; is a Coagulation Protein Disorders
